Organism: Homo sapiens
Source: miEAA, GO Annotations indirect mature

microRNAs (407):
hsa-miR-3667-3p, hsa-miR-5008-5p, hsa-miR-6885-3p, hsa-miR-455-3p, hsa-miR-4503, hsa-miR-95-5p, hsa-miR-7114-3p, hsa-miR-142-5p, hsa-miR-302e, hsa-miR-4794, hsa-miR-3190-3p, hsa-miR-1322, hsa-miR-3689a-5p, hsa-miR-3612, hsa-miR-6829-3p, hsa-miR-513a-3p, hsa-miR-20b-5p, hsa-miR-4446-5p, hsa-miR-5698, hsa-miR-106b-5p, hsa-miR-5591-5p, hsa-miR-500a-3p, hsa-miR-519c-3p, hsa-miR-520e-3p, hsa-miR-2467-3p,
hsa-miR-4468, hsa-miR-3692-3p, hsa-miR-32-3p, hsa-miR-6499-3p, hsa-miR-5586-3p, hsa-miR-1304-3p, hsa-miR-4762-5p, hsa-miR-548s, hsa-miR-1827, hsa-miR-6833-5p, hsa-miR-302d-3p, hsa-miR-920, hsa-miR-5692a, hsa-miR-4291, hsa-miR-1260b, hsa-miR-1273h-5p, hsa-miR-520c-3p, hsa-miR-125b-5p, hsa-miR-1200, hsa-miR-4793-3p, hsa-miR-6086, hsa-miR-4300, hsa-miR-6850-3p, hsa-miR-6791-3p, hsa-miR-3135b,
hsa-miR-4514, hsa-miR-106a-5p, hsa-miR-3911, hsa-miR-340-5p, hsa-miR-4720-3p, hsa-miR-3133, hsa-miR-3178, hsa-miR-4297, hsa-miR-30c-2-3p, hsa-miR-548x-5p, hsa-miR-122b-3p, hsa-miR-6878-5p, hsa-miR-3065-3p, hsa-miR-642b-3p, hsa-miR-6747-3p, hsa-miR-3934-5p, hsa-miR-8485, hsa-miR-6499-5p, hsa-miR-8055, hsa-miR-4760-3p, hsa-miR-6868-3p, hsa-miR-5007-5p, hsa-miR-3173-3p, hsa-miR-665, hsa-miR-93-5p,
hsa-miR-6844, hsa-miR-574-5p, hsa-miR-4639-3p, hsa-miR-650, hsa-miR-555, hsa-miR-6858-3p, hsa-miR-7113-3p, hsa-miR-301a-3p, hsa-miR-3666, hsa-miR-1468-3p, hsa-miR-6515-3p, hsa-miR-6788-5p, hsa-miR-30a-3p, hsa-miR-1307-3p, hsa-miR-1180-5p, hsa-miR-7974, hsa-miR-6516-5p, hsa-miR-503-5p, hsa-miR-328-5p, hsa-miR-6887-5p, hsa-miR-514a-3p, hsa-miR-6780a-5p, hsa-miR-30c-5p, hsa-miR-6890-3p, hsa-miR-548g-5p,
hsa-miR-3680-5p, hsa-miR-548as-3p, hsa-miR-6849-3p, hsa-miR-642a-3p, hsa-miR-4804-3p, hsa-miR-4430, hsa-miR-21-5p, hsa-miR-520a-3p, hsa-miR-454-3p, hsa-miR-5571-3p, hsa-miR-23b-3p, hsa-miR-6817-5p, hsa-miR-181c-5p, hsa-miR-6794-3p, hsa-miR-143-5p, hsa-miR-130b-5p, hsa-miR-513c-3p, hsa-miR-188-3p, hsa-miR-30d-5p, hsa-miR-4649-3p, hsa-miR-622, hsa-miR-19a-3p, hsa-miR-335-3p, hsa-miR-200c-3p, hsa-miR-149-5p,
hsa-miR-1305, hsa-miR-6885-5p, hsa-miR-568, hsa-miR-7151-3p, hsa-miR-302d-5p, hsa-miR-654-5p, hsa-miR-4534, hsa-miR-4727-5p, hsa-miR-34a-5p, hsa-miR-1207-3p, hsa-miR-3689e, hsa-miR-186-3p, hsa-miR-3193, hsa-miR-6792-5p, hsa-miR-4447, hsa-miR-6511a-5p, hsa-miR-4753-3p, hsa-miR-4272, hsa-let-7a-2-3p, hsa-miR-548c-3p, hsa-miR-4455, hsa-miR-5693, hsa-miR-3926, hsa-miR-6835-5p, hsa-miR-3184-3p,
hsa-miR-7157-5p, hsa-miR-6726-5p, hsa-miR-3190-5p, hsa-miR-1236-3p, hsa-miR-4501, hsa-miR-6809-3p, hsa-miR-6738-3p, hsa-miR-301b-3p, hsa-miR-4485-5p, hsa-miR-552-3p, hsa-miR-595, hsa-miR-4465, hsa-miR-1289, hsa-miR-4309, hsa-miR-3675-3p, hsa-miR-186-5p, hsa-miR-676-5p, hsa-miR-8082, hsa-miR-92b-3p, hsa-miR-519b-3p, hsa-miR-5089-5p, hsa-miR-4638-5p, hsa-miR-3689f, hsa-miR-6841-5p, hsa-miR-544b,
hsa-miR-203a-3p, hsa-miR-541-3p, hsa-miR-30b-3p, hsa-miR-514b-3p, hsa-miR-548aj-5p, hsa-miR-6891-5p, hsa-miR-25-3p, hsa-let-7b-5p, hsa-miR-6833-3p, hsa-miR-302b-3p, hsa-miR-6509-3p, hsa-miR-130a-3p, hsa-miR-520d-3p, hsa-miR-6752-3p, hsa-miR-1301-3p, hsa-miR-223-5p, hsa-miR-374a-5p, hsa-miR-548aw, hsa-miR-5001-3p, hsa-miR-181a-5p, hsa-miR-4722-3p, hsa-miR-16-5p, hsa-miR-2278, hsa-miR-302b-5p, hsa-miR-20a-5p,
hsa-miR-1296-3p, hsa-miR-4684-5p, hsa-miR-3606-3p, hsa-miR-4770, hsa-miR-3664-5p, hsa-miR-4659b-3p, hsa-miR-615-3p, hsa-miR-619-5p, hsa-miR-892b, hsa-miR-4295, hsa-miR-4324, hsa-miR-6795-5p, hsa-miR-1306-5p, hsa-miR-6727-3p, hsa-miR-3672, hsa-miR-3908, hsa-miR-182-5p, hsa-miR-4423-5p, hsa-miR-4772-3p, hsa-miR-9-5p, hsa-miR-6871-5p, hsa-miR-4477a, hsa-miR-4758-5p, hsa-miR-7977, hsa-miR-3942-5p,
hsa-miR-3620-3p, hsa-miR-335-5p, hsa-miR-375-3p, hsa-miR-194-5p, hsa-miR-183-5p, hsa-miR-19b-3p, hsa-miR-6501-5p, hsa-miR-6827-5p, hsa-miR-4766-3p, hsa-miR-4692, hsa-miR-544a, hsa-miR-744-3p, hsa-miR-6721-5p, hsa-miR-302c-5p, hsa-miR-6755-5p, hsa-miR-4294, hsa-miR-6779-5p, hsa-miR-496, hsa-miR-4311, hsa-miR-429, hsa-miR-3198, hsa-miR-891a-3p, hsa-miR-125a-5p, hsa-miR-3977, hsa-miR-30c-1-3p,
hsa-miR-4325, hsa-miR-30a-5p, hsa-miR-488-3p, hsa-miR-600, hsa-miR-7515, hsa-miR-664a-5p, hsa-miR-373-3p, hsa-miR-4756-3p, hsa-miR-155-5p, hsa-miR-181d-5p, hsa-miR-3671, hsa-miR-5581-5p, hsa-miR-1297, hsa-miR-4775, hsa-miR-367-5p, hsa-miR-520b-3p, hsa-miR-30b-5p, hsa-miR-5680, hsa-miR-6734-3p, hsa-miR-6835-3p, hsa-miR-26a-5p, hsa-miR-4262, hsa-miR-1267, hsa-miR-4495, hsa-miR-4533,
hsa-miR-17-5p, hsa-miR-26b-5p, hsa-miR-6818-5p, hsa-miR-3202, hsa-miR-3689b-5p, hsa-miR-4797-5p, hsa-miR-6089, hsa-miR-519d-3p, hsa-miR-6864-3p, hsa-miR-4708-5p, hsa-miR-4745-5p, hsa-miR-30e-5p, hsa-miR-1281, hsa-miR-512-5p, hsa-miR-3074-5p, hsa-miR-6514-5p, hsa-miR-4719, hsa-miR-5010-3p, hsa-miR-3689b-3p, hsa-let-7g-3p, hsa-miR-122-5p, hsa-miR-3160-5p, hsa-miR-92a-3p, hsa-miR-6722-5p, hsa-miR-1539,
hsa-miR-4769-3p, hsa-miR-5590-3p, hsa-miR-4750-3p, hsa-miR-331-5p, hsa-miR-611, hsa-miR-6867-5p, hsa-miR-4695-5p, hsa-miR-218-5p, hsa-miR-378a-5p, hsa-miR-6777-3p, hsa-miR-1303, hsa-miR-324-3p, hsa-miR-628-3p, hsa-miR-3149, hsa-miR-4678, hsa-miR-4768-5p, hsa-miR-5197-3p, hsa-miR-4257, hsa-miR-548f-5p, hsa-miR-4428, hsa-miR-30e-3p, hsa-miR-3156-3p, hsa-miR-150-5p, hsa-miR-4662a-5p, hsa-miR-21-3p,
hsa-miR-6840-3p, hsa-miR-4282, hsa-miR-4524a-3p, hsa-miR-6090, hsa-miR-4284, hsa-miR-200b-3p, hsa-miR-4433b-3p, hsa-miR-147a, hsa-miR-3652, hsa-miR-484, hsa-miR-574-3p, hsa-let-7e-3p, hsa-miR-3131, hsa-miR-4481, hsa-miR-498-5p, hsa-miR-4703-5p, hsa-miR-1238-5p, hsa-miR-6787-3p, hsa-miR-181b-5p, hsa-miR-513b-5p, hsa-miR-892c-5p, hsa-miR-6800-3p, hsa-miR-548m, hsa-miR-504-3p, hsa-miR-302c-3p,
hsa-miR-519a-3p, hsa-miR-3166, hsa-miR-7975, hsa-miR-492, hsa-miR-6741-3p, hsa-miR-10a-5p, hsa-miR-130b-3p, hsa-miR-124-3p, hsa-miR-8076, hsa-miR-1910-3p, hsa-miR-24-3p, hsa-miR-30d-3p, hsa-miR-10b-5p, hsa-miR-6871-3p, hsa-miR-1976, hsa-miR-3689a-3p, hsa-miR-1285-5p, hsa-miR-140-5p, hsa-miR-92b-5p, hsa-miR-6507-5p, hsa-miR-3689c, hsa-miR-377-5p, hsa-miR-1260a, hsa-miR-192-5p, hsa-miR-6804-3p,
hsa-miR-143-3p, hsa-miR-7109-5p, hsa-miR-551b-5p, hsa-miR-4310, hsa-miR-4472, hsa-miR-4659a-3p, hsa-miR-302a-3p, hsa-miR-6760-5p, hsa-miR-607, hsa-miR-3177-5p, hsa-miR-660-3p, hsa-miR-6506-5p, hsa-miR-4661-5p, hsa-miR-2276-3p, hsa-miR-3919, hsa-miR-4436b-5p, hsa-miR-548q, hsa-miR-6088, hsa-miR-15b-5p, hsa-miR-887-5p, hsa-miR-129-5p, hsa-miR-384, hsa-miR-193b-3p, hsa-miR-378a-3p, hsa-miR-4736,
hsa-miR-6832-3p, hsa-miR-1264, hsa-miR-3613-3p, hsa-miR-372-3p, hsa-miR-6823-3p, hsa-miR-8083, hsa-miR-3665

microRNA set: acyltransferase activity (GO:0016746)
